L-methionine biosynthetic process
Caenorhabditis elegans, Gene Ontology annotations

The chemical reactions and pathways resulting in the formation of L-methionine, the L-enantiomer of (2S)-2-amino-4-(methylsulfanyl)butanoic acid.

Identifier: GO:0071265
Synonyms: L-methionine anabolism; L-methionine biosynthesis; L-methionine formation; L-methionine synthesis
Parent terms: is a sulfur amino acid biosynthetic process; is a L-methionine metabolic process; is a aspartate family amino acid biosynthetic process
Child terms with annotated genes: L-methionine salvage (1)
Aspect: biological process
Evidence codes: IBA biological aspect of ancestor; IEA electronic annotation

Genes annotated directly (4):
- metr-1 (putative methionine synthase): involved in, IBA
- mthf-1 (putative methylenetetrahydrofolate reductase (NADPH)): involved in, IBA
- mtrr-1 (Methionine synthase reductase): involved in, IBA; IEA
- T13G4.4 (Hcy-binding domain-containing protein): involved in, IBA
